GO term: nicotinate phosphoribosyltransferase activity
Species: Schizosaccharomyces pombe
Database: Gene Ontology annotations
Description: Catalysis of the reaction: nicotinate + 5-phospho-alpha-D-ribose 1-diphosphate + ATP + H2O = nicotinate beta-D-ribonucleotide + ADP + phosphate + diphosphate.
Identifier: GO:0004516
Parent terms: is a ligase activity, forming carbon-nitrogen bonds
Aspect: molecular function
Evidence codes: IBA biological aspect of ancestor; IEA electronic annotation; ISS sequence or structural similarity

Genes annotated directly (1):
- npt1 (nicotinate phosphoribosyltransferase): enables, IEA; ISS; IBA
